# N-acylethanolamine metabolic process

Organism: Dictyostelium discoideum
Source: Gene Ontology annotations
Aspect: biological process
Evidence codes: IDA direct assay

The chemical reactions and pathways involving N-acylethanolamines. An N-acylethanolamine is an ethanolamine substituted at nitrogen by an acyl group.

Genes annotated directly (1):
- DDB_G0275967 (amidase family protein): involved in, IDA PMID:23187822

Identifier: GO:0070291
Synonyms: N-acylethanolamine metabolism; NAE metabolic process; NAE metabolism
Parent terms: is a primary alcohol metabolic process
